Organism: Macaca mulatta
Source: Gene Ontology annotations
Aspect: biological process
Evidence codes: IEA electronic annotation

Genes annotated directly: involved in, IEA (22):
- BEST1 (bestrophin 1)
- BLM (BLM RecQ like helicase)
- BOK (BCL2 family apoptosis regulator BOK)
- CLDN1 (claudin 1)
- DNM1L (dynamin 1 like)
- HSCB (HscB mitochondrial iron-sulfur cluster cochaperone)
- IFIH1 (interferon induced with helicase C domain 1)
- KCNH7 (potassium voltage-gated channel subfamily H member 7)
- MAT1A (methionine adenosyltransferase 1A)
- MAT2A (methionine adenosyltransferase 2A)
- MCU (mitochondrial calcium uniporter)
- NOL3 (nucleolar protein 3)
- OPA1 (OPA1 mitochondrial dynamin like GTPase)
- POMK (protein O-mannose kinase)
- SLC31A1 (solute carrier family 31 member 1)
- SNUPN (snurportin 1)
- STING1 (stimulator of interferon response cGAMP interactor 1)
- STOML2 (stomatin like 2)
- TMEM70 (transmembrane protein 70)
- WDCP (WD repeat and coiled coil containing)
- ZC3H12A (zinc finger CCCH-type containing 12A)
- ZNHIT6 (zinc finger HIT-type containing 6)

Further genes annotated to more specific terms (198):
KCNC4, CUTC, ACACA, UPB1, TK1, KCNA10, FIGNL1, TRPM7, CARD9, NLRP1, MS4A1, AQP11, KCNA4, VSTM5, NLRP6, TWNK, TIFA, drb1, MOSPD2, LRRC8A, TMEM120B, ITPR3, ECT2, KCNC3, KCND3,
TDO2, GLRA3, TRPM2, KCTD3, SLC1A5, BCL10, CALHM3, ME1, JMJD6, CRTC3, FARSA, P2RX3, G3BP2, ACACB, AQP10, UGDH, STEAP4, C9, LRRC8C, KCNG2, PNPT1, TP63, SNCA, KCNF1, P2RX7,
NLRC4, SHMT1, BEND3, PDCD6IP, SHMT2, CRTC2, KCNC1, KCTD16, SSBP1, KCNG1, PRPS2, SYCP1, KCTD14, ITPR1, KCTD6, CEP57, ZNF777, KCNB1, CPSF6, KCNRG, RNF135, MLKL, OXA1L, FKRP, KRT10,
KCNS1, SLC1A2, KCTD8, OTOL1, PKD1, KCNT1, RRM1, CPSF7, AQP4, PKD2, TRPM3, MCOLN1, KCTD1, SCARA5, MICU1, CHMP2A, KCND2, KCTD17, KCTD2, KCNC2, KCTD7, LETM1, NUDT21, KCTD5, LRRC8D,
KCNV2, KCTD11, KCNB2, TRPM6, EHD3, STK4, PRNP, THG1L, KCNJ2, APIP, PRND, KCTD19, TRPA1, CALHM1, NACC2, TNFAIP1, KCNA2, TRIM72, KCNS2, GLS, CARD11, COMP, EVL, SPAST, KCTD21,
CRTC1, ALDH1A3, TRPM4, PRF1, ELAVL1, TP73, ICAM5, GRIA3, KCND1, KCNS3, KCNG3, KCTD12, HPRT1, HSD17B10, APPL2, SIGMAR1, ALDH1A2, USP16, A0A5F7ZU65, LOC114674464, TP53, YME1L1, KCNN4, BASP1, GSDMD,
EHD1, KCNA1, CTH, AQP2, KCNA7, CLYBL, EHD4, ITLN1, KCTD18, ALDH9A1, FARSB, PKD2L1, KCTD15, NINJ1, KRT1, B2M, TRPM1, ALAD, HSD17B8, ZBTB1, KCTD10, SOD2, KCNA3, KCNA5, SAMHD1,
KCTD9, IKZF4, KCTD4, KCNA6, RIPK2, VASP, KCNG4, CDADC1, TP53BP1, STK3, RS1, NLRP3, CBR4, PXDN, ALOX5AP, HCN1, CD74, PYCARD, KCNV1, KCTD13, POLQ, DNM1, SHKBP1

GO term: protein complex oligomerization
The process of creating protein oligomers, compounds composed of a small number, usually between three and ten, of component monomers; protein oligomers may be composed of different or identical monomers. Oligomers may be formed by the polymerization of a number of monomers or the depolymerization of a large protein polymer.
Identifier: GO:0051259
Synonyms: protein oligomer assembly; protein oligomer formation; protein oligomerization
Parent terms: is a protein-containing complex assembly
Child terms with annotated genes: protein hexamerization (11); protein homooligomerization (165); protein tetramerization (78); protein heterooligomerization (18); protein trimerization (15)
